microRNA set: Berbamine derivative(BBMD3)
Species: Homo sapiens
Database: miEAA, SM2miR mature

microRNAs (3):
- hsa-miR-4284
- hsa-miR-7-5p
- hsa-miR-27a-3p
